Gene list: CTSB
Species: Homo sapiens
Database: Harmonizome dataset Pathway Commons Protein-Protein Interactions
Description: cathepsin B. The protein encoded by this gene is a lysosomal cysteine proteinase composed of a dimer of disulfide-linked heavy and light chains, both produced from a single protein precursor. It is also known as amyloid precursor protein secretase and is involved in the proteolytic processing of amyloid precursor protein (APP). Incomplete proteolytic processing of APP has been suggested to be a causative factor in Alzheimer disease, the most common cause of dementia. Overexpression of the encoded protein, which is a member of the peptidase C1 family, has been associated with esophageal adenocarcinoma and other tumors. At least five transcript variants encoding the same protein have been found for this gene. [provided by RefSeq, Jul 2008] (NCBI Entrez Gene Database, 1508)
Link: http://www.ncbi.nlm.nih.gov/gene/1508
Set type: interacting protein
Association: protein-protein associations from low-throughput or high-throughput protein-protein interaction data
Measurement: association by data aggregation

Genes (245):
A2M, ABCC3, ABHD16A, ACAN, ACER3, ACO2, ACSL3, ACTG1, ACTG2, ADAMTSL4, AFG3L2, AGR2, AIFM1, AKAP8, AKAP8L, ALB, ALDOA, AMBP, ANAPC2, ANXA2, ANXA6, ANXA7, APOE, APP, APRT,
ARAF, ARRB2, ASS1, ATP1A1, BAG6, BGLAP, BIN1, CAB39L, CACYBP, CALU, CAPN5, CAPZB, CD74, CDC37, CDIPT, CDK18, CDKN1A, CDKN2A, CKAP4, CKB, CLIC1, CLPB, COL15A1, COL18A1, COPA,
CST3, CST7, CSTA, CSTB, CTSD, CUTA, DCXR, DDX47, DES, DMWD, DNAJA2, DNAJA3, EEF1AKMT3, EEF1G, EEF2, EIF2A, EIF3A, EIF3C, EIF3D, EIF3E, EIF3F, EIF3H, EIF3K, EIF3L, ELP6,
EXOC3, F7, FAM27E3, FBXO32, FBXO6, FCGBP, FECH, FKBP5, FLNA, FLNB, FLNC, FTSJ1, GABARAP, GALK1, GBF1, GPRASP2, GRB2, GSTP1, HBB, HIPK4, HLA-DPA1, HLA-DPB1, HLA-DQA1, HLA-DQA2, HLA-DQB1,
HLA-DQB2, HLA-DRA, HLA-DRB1, HLA-DRB3, HLA-DRB4, HLA-DRB5, HNRNPD, HSD17B3, HSPB1, IDH3A, IGF1, IGKC, IL20RA, INS, IRS4, LBR, LGALS4, LPCAT1, MAGED1, MAGED2, MAP2K6, MARCKS, MCM4, MCM6, MCM7,
MLH1, MUC2, MYL6, NCF4, NDFIP2, NDRG1, NDUFA5, NDUFS2, NDUFS8, NEDD8, NISCH, NONO, NOP58, NPEPPS, NT5C3B, NUDC, NUP155, NUP188, OAT, OSBPL3, P4HA1, P4HA2, PARP1, PARP12, PARVA,
PDIA6, PELO, PFKP, PHLPP1, PIK3R1, PIK3R2, PIK3R3, PLAU, PLPP2, PMS2, PPP5C, PROCR, PSIP1, PTGDS, PTGES3, PTP4A2, PTPRH, RAD23B, RAF1, RAPGEFL1, RBBP4, RCN1, RCN2, REN, RGS2,
RPS16, RPS2, RPS5, RRBP1, RRM2, RUVBL1, S100A10, S100A8, SARS2, SCRIB, SDF2, SEC61A1, SELENBP1, SERPINB13, SERPINF1, SFXN2, SH3KBP1, SIRAL1, SLC25A23, SLPI, SPHK1, SPINT2, SPRY2, SPTAN1, SQSTM1,
SRM, SRPX2, SSR4, STAP2, SUCLA2, SUCLG2, TAGLN, TBL1XR1, TECR, TLR7, TLR9, TMSB4X, TPRG1L, TRABD, TRIM23, TRMT2A, TSNAX, TUBA1A, TUBB4A, TUBB6, TXN2, TYSND1, UBC, UBQLN4, UBR4,
USP12, USP29, USP46, USP9X, VAMP8, VARS1, VPS51, WDR48, WDR6, XRN1, YME1L1, YTHDF2, YWHAB, YWHAE, YWHAG, YWHAH, YWHAQ, YWHAZ, ZER1, ZNF281
